# intermediate stratum of CoPD

Organism: Mus musculus (genes given as human orthologs)
Source: Harmonizome dataset Allen Brain Atlas Adult Mouse Brain Tissue Gene Expression Profiles
Set type: tissue
Association: gene-tissue associations by differential expression of gene across tissues
Measurement: gene expression by in situ hybridization

High expression (475):
BBS10, FCRL1, DIP2C, UBQLN2, ST18, PDE6C, ULK4, ELP1, MBD3, TST, SREK1, TTC4, SPO11, ZFTA, PAX3, RPL27, CCDC169-SOHLH2, DCAF13, ZNF496, FBXO25, ABCC4, ZNF226, DDX41, MIB2, NSF,
WDR26, HTR4, MZT1, SMARCA5, UBQLNL, PCGF5, GPR55, MIA, THAP11, LYST, OR6N1, RFX6, IFT122, SLC25A34, TLCD2, ANXA10, TMEM266, KRT81, ZCCHC7, HOATZ, PLCB2, WIPF2, TTC29, GPBP1, VPS45,
DCPS, TBX22, NXT2, SERPINI2, IFT20, REG1B, WIPI1, ADGB, SLC25A42, NFKB2, TTC16, NSUN7, VWA3B, KIAA0232, ZBTB10, FXYD3, KREMEN1, KRT5, KRTDAP, KCNJ11, SHE, CCAR1, DUSP4, ACSS1, PLCG1,
ZNF566, USH2A, SERPINF2, KLRB1, DRD3, IFT43, DNM1, MYO1H, HP, PIGH, MFSD1, C19orf18, NDUFS4, PHIP, NRN1L, RNF141, MAU2, NT5E, YWHAG, SCRT2, SPDEF, CHRNA3, KLF13, MLYCD, MDH1B,
WWTR1, LRP6, TOLLIP, TRPC6, TRIM55, KDM4C, TNF, C9orf40, STK32B, TNFRSF14, KLHL9, MARK2, DPP7, SPRY4, RASL10A, DSP, SLC39A11, SLC4A7, DCTN4, PPP1R11, CDH24, STPG4, CCNL1, CXCL6, SPEF2,
NAGLU, ELMO2, RANBP6, UCHL3, EQTN, GPR179, BPTF, TBC1D21, CXXC1, OPLAH, RLN1, PITX1, LSG1, NPR2, CDC23, PDCD1LG2, LZTR1, CLEC1A, ST3GAL6, ZNF780A, SLITRK3, ZFPM2, ZBTB17, CLCF1, SHPRH,
HEY1, NARF, PDS5A, ZNF205, TRIT1, RELCH, C4orf46, ZNF799, FBXO47, SSBP1, GPR132, TANC1, MSL3, MTHFD1, SLC7A11, PLS1, SLC6A18, CRLF1, NADK2, CRY1, USHBP1, AJUBA, DSG4, VCF1, C2orf81,
USP53, FZD6, TNFSF8, OR10A2, SLC67A1, SYS1, KCNH8, CTSA, SP1, SPACA9, NLRC5, OSR2, SGSM2, CRX, ITM2B, PRSS45P, DPP4, GPN1, UNC5A, RWDD3, PLAU, TDO2, INMT, CLP1, DNAJC5G,
SMARCD1, POLG2, DNAJC5B, FHAD1, CFAP157, BCL10, NR2C2, SLC39A8, ID3, NDUFS3, PYGL, MTCH1, SLC15A4, ADGRD1, C1S, MED13, AGXT2, RIIAD1, MYCBP, FLVCR1, CCDC51, EPHA7, CERS6, RSAD2, PGM2L1,
TBC1D22A, CSRP2, CARMIL1, LRRD1, CD53, WDR64, ARID1B, CCR2, PRSS35, ARSJ, EFHC1, CYP7B1, RBP3, KMT2E, SIPA1L2, LINGO2, YWHAE, MARCHF11, POP1, FAM217B, CGA, ADGRV1, PSD4, BCLAF3, TCF12,
COLEC10, GLIS3, TEX11, PLEK, MCM6, GCFC2, LRRTM4, RSL1D1, MED17, PELP1, IBTK, GZF1, KIF9, CHM, ST8SIA6, DALRD3, FGFBP3, NADK, ZNF467, PCGF6, ARHGAP12, CYTH1, PKIB, SPINK8, UBXN1,
PKIA, CFAP57, FYCO1, DNAJC9, EBP, DIMT1, PPM1N, GID4, TLR9, TRIM38, MED16, ICAM1, BTN2A2, MAPK8IP3, TBC1D20, IGFALS, DGKA, ZNF512B, WDFY1, SENP6, SLC25A41, RLN3, NR2C2AP, PLA2G1B, SULF1,
GMNC, MSS51, SYK, PRDM5, GP1BB, ATP13A1, CMTM2, LDAH, CFAP96, CST7, VWF, OVCH2, TBC1D25, GPR75, NRIP2, DCHS1, PPIL4, GGA1, PMEL, BLOC1S4, DNAH9, SYCP2, API5, NUP98, GPC4,
LPXN, CEACAM20, CCDC178, FFAR3, OR56A4, GALNT14, SPOCK3, CXorf66, ST6GALNAC1, REEP2, ATP6V1F, SPSB3, PPIE, ZC3HAV1, CCDC97, ISLR2, RPL15, LEFTY2, APOLD1, RRP15, GJD3, PCDH9, TMEM17, MKRN2OS, UTP11,
DBX1, RAP2B, ID1, B3GALT4, COX7A2L, CCL25, CHCHD3, FDXR, RFC1, RERE, OR1J1, PDE3A, PIAS2, SIN3B, SNAPIN, DRD5, HIPK1, RIN3, CDC40, RHBDL1, TMEM200A, CBLN2, P2RX2, GPR151, RHOT1,
WDCP, TKTL2, SLC5A12, ONECUT1, EPHB3, PPP2R3A, SPSB2, BDH2, MPZL3, PCDHB8, INTS6, RPL17, BABAM2, KLHL22, CYB561D2, CHORDC1, ALX4, MAP10, DUS3L, VGLL2, MEOX2, CD14, ADCY10, UNC13D, VIPR2,
SH3YL1, TNFAIP6, TMEM54, ANPEP, NUDT13, MARCHF1, TTLL10, PCDHB5, RBM28, FBXW11, GUCY2D, FSIP1, DHRS7B, TMC7, TRIM8, OR51E1, SYT5, CNMD, ACKR5, UBE2D1, EMSY, SLC5A8, SPG21, PIP4K2A, TAF2,
SPA17, ITGA1, RSPH14, DUSP7, ARHGAP30, LGI4, TRMO, SF3A3, IFT54, RPRD1A, POGLUT2, ZNF689, VRK2, CFAP410, DNAJA3, CHCHD4, CYP4F22, SPECC1, TEKT3, AHCTF1, MMD2, CLEC4A, GLRX2, CYP1A1, MRO,
ANKDD1B, CBFA2T3, CFAP141, TMEM177, NR2E3, LACC1, KBTBD4, RAB33A, CLPSL2, RARRES2, FCRL5, ZMAT2, RAB40B, OR9A2, IGBP1, SIPA1L3, CRAMP1, BZW2, PNKP, SLC6A12, DERL1, TCF7L2, RNASE11, SFMBT1, STXBP4

Low expression (461):
TIMD4, CNTD1, BRPF3, OR11L1, IL7, GSDMA, GNMT, F2, ADGRF2P, MPEG1, S100A5, HYAL3, MSGN1, CPXCR1, TIMM50, MUC13, CRP, CCR9, ARFIP1, ACADS, LCK, ZCCHC4, TSSC4, TLE6, ADH7,
ITGB3, FGF6, ISX, CDCP2, INHBC, PROCR, LSM2, MRPS12, ZNF750, MEP1A, MRPL46, HEXD, PTPRT, POF1B, S100A9, SPC24, RAB2B, AGRP, TNN, NIBAN1, OTOR, UBE2F, CHD9, CREB3L3, KCNV1,
TXLNA, FBRSL1, ACKR4, RNPEPL1, ALDH1L2, DCBLD1, NUAK1, ST6GALNAC4, ZNF691, ARHGEF19, B3GNT8, TMEM240, SDCBP2, TBX15, PHPT1, CCDC146, F9, CLIC5, JAML, WNT4, MS4A6A, SLC10A7, SMYD1, SH3BP5L, ITGB1BP2,
KPLCE, NIPBL, CHD1, CENPH, ACSM5, GABRA6, FBP2, TRMT10A, URB2, MCRS1, PIPOX, ACADSB, CDC34, STN1, NEK2, PAICS, PLBD1, VIL1, LRIT2, IAPP, COL9A1, ACOT8, TXK, EXOC3L4, RAB7B,
MSANTD1, CXCL16, LAD1, TBC1D2, ANKRD16, NFIL3, TXN, SHISAL2B, TTLL12, OTOL1, ATP6V1B1, SDR9C7, C14orf180, DDIAS, TMUB1, CCDC70, PEX5, PCMTD1, ENGASE, NRAS, SLAMF7, UBIAD1, C12orf42, CXCR5, CFAP20,
SLC28A2, ZNF112, SPATA22, FGD3, UPP2, MSLN, GPT, SLC16A6, ZBTB7C, CAPG, LRRC26, PARP3, FAM227B, ATM, NLRP10, ZDHHC13, XIRP1, LIAS, MYH4, ABCA6, GGT6, LEO1, MEI1, TOPORS, DEPP1,
LRRC14, PRKCI, GAB2, VIP, TSSK3, FOXP3, TFEC, MRPL32, RNF115, MED22, NEGR1, BLM, CREM, ARHGAP25, EXOSC6, EZR, LILRB3, CCN5, LGALS2, SAA1, ABRA, MRPL57, MFNG, PIGX, AP3S2,
YEATS2, PTGER3, CD302, TAS2R1, MORC4, EDA2R, AQP7, CFAP68, PTPN7, TM6SF1, LCMT1, TMEM150B, NELFE, DNAAF2, CPAP, ZBP1, PROSER1, MTHFD2, FBLN5, CCDC14, PIGM, ALPK2, MYO1C, ZNF503, CBX3,
NFAM1, CRYBB1, CIMAP1A, INO80D, DTYMK, TSPEAR, CEP70, ST6GALNAC6, ATP12A, ADAM2, CLEC6A, TRIM60, KLK7, ZNF267, KRTCAP2, BTN1A1, GCNT1, ABCG8, DMRT1, PTAFR, GBA1, OSBPL1A, ADM, BNIP1, TNFRSF8,
ETV3, SKA2, CHCT1, DHRS11, KGD4, ZNF511, UGT2B10, ZMAT5, TIPIN, VTA1, IGF2BP3, TAS2R7, DLX1, TEAD4, UBE2A, APLF, NTSR1, PDE11A, CLDN6, ZIC4, CRABP2, CENPI, MEPE, SYCE2, ZKSCAN8,
SLC16A8, GINS4, FIGLA, TSGA10IP, EPB42, TMEM140, DPH7, ITGBL1, TCAIM, CNR2, BID, ADAMDEC1, PTH2R, CCDC54, DHCR7, AMZ1, TGFBRAP1, CSNK2B, KRT24, ANKMY2, RALA, FGF19, KCNE2, MRGPRE, ODF2L,
PCDHB2, LRRIQ1, GPATCH1, CCNE1, ZRANB3, CDH3, EPO, ABHD2, GRIN3B, IL36B, AKAP6, RAB19, ASB2, DET1, UBE2Q1, C3orf38, DMRTB1, TBXA2R, VPS37B, NRTN, CDX2, HPGDS, GEM, SBSN, CD8B,
BARX1, NXPH4, LDB2, VPS72, KRT7, BCORL1, RGS1, TUBGCP4, FAM178B, CAVIN2, YAP1, ASB5, HILPDA, FAM149B1, LACTB, RUFY4, NLRP3, HAO1, ZNF454, IPMK, OR13A1, GRHPR, TMEM215, EDAR, NQO2,
SLC17A5, RNF222, DCAF10, ENOX2, F7, INTS7, RHOD, SLCO5A1, COQ10B, DMBX1, OR13G1, TBXAS1, GPAM, MDC1, GALK1, RGS11, AVEN, SP8, EIF6, PDK1, OS9, GOLT1A, IL18BP, NOP10, TAL2,
DNAL1, UBL4A, AP4B1, GNAT1, IL2RB, NSUN5, PAFAH2, MARVELD3, COL24A1, COL5A2, TRAPPC1, GDPGP1, NME8, MRPS28, DMRT3, DOCK8, TEX261, TGFBR1, CD79B, SNRNP27, SLA, TERF1, ITGA3, MMP11, ZFAT,
DUSP2, DPEP3, GTF2H4, NFU1, SYNE4, L2HGDH, EPX, ANGPT1, SERPINA5, CD177, RRH, PRDX4, FIGNL1, PSMB10, ZFP82, PKP3, SOX21, COL4A2, KMO, ITSN2, INTS2, TMEM101, SKIDA1, PRSS56, PAQR6,
ADAMTS14, SLC44A5, NXNL2, TMEM143, DLX2, KLHL42, GPR84, SALL1, SELENOT, SLC45A2, PLET1, PCYT1B, COX11, PDZK1IP1, LTO1, SERTAD1, SCN4A, CD274, ALLC, WNT3, EIF2A, SLC2A8, HCRTR2, TMPRSS12, P4HA2,
SCO1, ART3, FBXO16, ZNF770, MZF1, SYNRG, STIL, SPATA31G1, CTH, FURIN, CHST6, CFAP299, PCDHAC2, ZFP42, ADRM1, CLPTM1L, ZNF35, OSGIN1, TASP1, FGL2, STON2, CD320, DNAJC16, TCAF2, PLAC8L1,
GALNT11, GADD45B, ELL3, S100A3, CALML5, ZNF438, FOXK2, SLC52A2, HDLBP, AGBL2, PRKCZ
